Gene list: adenylate cyclase-inhibiting G protein-coupled receptor signaling pathway
Species: Homo sapiens
Database: Harmonizome dataset GO Biological Process Annotations 2023
Description: The series of molecular signals generated as a consequence of a G-protein coupled receptor binding to its physiological ligand, where the pathway proceeds through inhibition of adenylyl cyclase activity and a subsequent decrease in the concentration of cyclic AMP (cAMP). (Gene Ontology, GO_0007193)
Link: http://amigo.geneontology.org/amigo/term/GO_0007193
Set type: biological process
Association: gene-biological process associations from curated gene annotations
Measurement: association by literature curation

Genes (53):
GABBR1, OPRM1, ADRA2A, RGS1, DRD4, HTR1F, GNAI3, AKAP12, GRM4, FFAR3, HTR5A, GNAI2, HTR1E, NPY1R, GPR37L1, CORT, ADCY6, CHRM5, ADCY5, FPR2, DRD3, CHRM3, ADCY7, GRM8, MTNR1A,
HTR1D, HTR1B, ADCY2, HRH3, OPRL1, MARCO, PSAPL1, GNAI1, INSL3, P2RY12, FLNA, MCHR1, LPAR1, OPRK1, PDE2A, OXER1, HTR1A, GPR37, HRH4, PSAP, ADCY4, GRM7, CHRM4, AKAP5, CHRM1,
GABBR2, DRD2, CHRM2
